microRNA set: alkaloid metabolic process (GO:0009820)
Species: Homo sapiens
Database: miEAA, GO Annotations indirect mature

microRNAs (15):
- hsa-miR-4793-3p
- hsa-miR-4252
- hsa-miR-221-5p
- hsa-miR-26b-5p
- hsa-miR-766-3p
- hsa-miR-1292-3p
- hsa-miR-6849-3p
- hsa-miR-3128
- hsa-miR-6512-3p
- hsa-miR-7703
- hsa-let-7b-5p
- hsa-miR-6720-5p
- hsa-miR-508-5p
- hsa-miR-8073
- hsa-miR-196a-3p
